Organism: Pseudomonas aeruginosa PAO1
Source: Gene Ontology annotations
Aspect: molecular function
Evidence codes: EXP inferred from experiment; IBA biological aspect of ancestor; IDA direct assay; IEA electronic annotation; IMP mutant phenotype

Genes annotated directly (6):
- arnB (UDP-4-amino-4-deoxy-L-arabinose--oxoglutarate aminotransferase): enables, IEA; IBA
- pvdH (diaminobutyrate--2-oxoglutarate aminotransferase): enables, IDA PMID:15317763; IEA; IBA
- aruH: enables, IDA PMID:17416668; IEA; IBA
- PA1654 (aminotransferase): enables, IEA; IBA
- wbpE (UDP-2-acetamido-2-deoxy-3-oxo-D-glucuronate aminotransferase): enables, EXP PMID:19282284; IDA PMID:19348502; IBA; IEA
- spuC (aminotransferase): enables, IMP PMID:21622750

Genes annotated directly: enables, IEA (6):
aruC, PA0530, PA3139, PA3798, PA4722, phhC

Genes annotated directly: enables, IBA (6):
- PA4715 (aminotransferase)
- PA4132 (hypothetical protein)
- PA2100 (transcriptional regulator)
- PA2032 (transcriptional regulator)
- PA3659
- PA2897 (transcriptional regulator)

Further genes annotated to more specific terms (17):
ilvE, PA2828, pabB, PA0221, PA5313, phnW, PA0266, bioA, hisC2, trpG, PA0132, gdhB, glmS, serC, thrH, PA4805, hisC1

GO term: transaminase activity
Catalysis of the transfer of an amino group to an acceptor, usually a 2-oxo acid.
Identifier: GO:0008483
Synonyms: aminotransferase activity
Parent terms: is a transferase activity, transferring nitrogenous groups
Child terms with annotated genes: N2-acetyl-L-ornithine:2-oxoglutarate 5-transaminase activity (2); S-adenosyl-L-methionine:8-amino-7-oxononanoate transaminase activity (6); O-phospho-L-serine:2-oxoglutarate transaminase activity (1); succinyldiaminopimelate:2-oxoglutarate transaminase activity (1); 4-aminobutyrate:2-oxoglutarate transaminase activity (1); succinylornithine:2-oxoglutarate transaminase activity (1); aminodeoxychorismate synthase activity (3); 2-aminoethylphosphonate:pyruvate transaminase activity (1); 5-aminovalerate:2-oxoglutarate transaminase activity (1); UDP-4-amino-4-deoxy-L-arabinose:2-oxoglutarate transaminase activity (1); amino acid transaminase activity (11)
